# VEZF1 (vascular endothelial zinc finger 1)

Organism: Homo sapiens
Source: ChEA3 tissue library, osteoblast
Content: genes co-expressed with the factor in samples of this tissue

Co-expressed genes (300):
TCF12, ADNP, QKI, SMCHD1, RBFOX2, NIPBL, PPP4R3A, TIA1, SETD2, UBXN7, ETAA1, ATXN7L3B, KCTD3, ZBED5, SMAD4, UBTD2, HEATR6, SLC38A2, DNAJC27, KAT6A, ZNF354C, CGGBP1, LATS1, CASD1, TRAPPC11,
SMARCA5, SP1, ZNF182, POGLUT3, SCAF8, PGAP1, ZBTB26, RBMS1, THOC2, ZNF655, PPM1A, RBM12B, PDS5A, NSD3, DPP8, BPTF, PRKD3, RNF139, SIKE1, PAXBP1, POT1, ZFAND4, DENND6A, RALGPS2, MRPS31P5,
PKN2, SPIN1, HP1BP3, LPGAT1, TAF1, KRAS, PPP2R5E, ARID2, HMG20A, INO80, SOS2, GTF2I, AHNAK, FBXO11, NSD1, TOP2B, KBTBD7, PUM2, USP48, SOS1, SAV1, PPP4R3B, C2CD5, FBXL3, XPO1,
SMARCAD1, FAM117B, CNOT6L, BAG5, SEPTIN2, MARCHF6, ZNF852, IPO8, ZNF318, MSANTD2, SETD5, ZBTB14, ZMYND11, OTUD4, THAP12, ZKSCAN8, ZNF12, CD164, ZNF507, BICRAL, ZBTB5, SF3B1, TMEM248, DENND11, GPBP1,
PPP1R15B, PHF2, RDX, RBM26, MIA3, SCAF11, WDR82, MARCHF7, MIDEAS, RP11-278C7.1, FBXW2, PHIP, SP3, KLF3, KMT2A, DESI2, VDAC1P8, SMAD5, PUM1, MBTD1, ZBTB33, RAB30, NAA16, ICE1, DDX17,
UBXN4, ATXN7, KMT5B, ARHGAP35, ULK2, ADGRA3, TRMT13, NR2C2, MON2, WDR35, ZNF615, LSM14A, KLHL9, FBXO3, RBM33, EP300, BIVM, NCBP3, SYT11, USP42, GTF2A1, WASF2, WIPF1, METTL4, NKTR,
VPS36, PDIK1L, MDFIC, NRIP1, ARHGEF12, SMC5, EIF4G2, SON, TBC1D5, TMEM43, MID1, ZNF24, DCAF10, ZFHX4, SPRED1, SECISBP2, TTBK2, FOXJ3, NHLRC2, THUMPD1, YY1, FSTL1, FBN1, NF1, ZNF518A,
ARID4B, MYSM1, MAP3K2, PIAS1, PBRM1, NCOA1, FKTN, ZBED3, CTCF, ALG10B, REV3L, ZNF33A, ARHGAP28, BCAT1, ZNF441, RNF38, USP28, CPNE3, ROCK2, TNRC6A, METTL14, FBXL7, ZKSCAN2, CAMSAP2, ZNF678,
TNKS, PKDCC, DICER1, PXK, S100PBP, PCDHGB7, ZBTB10, DNAH10OS, PDS5B, ZFP62, TCF7L2, CREB1, USP47, RBBP6, AGFG1, XPO4, RAB14, TEAD1, ZBTB1, NAPEPLD, ZFTA, ZBTB11, XRN1, GPATCH8, ANKRD50,
GABPA, MED23, FLRT3, GLG1, SNRK, MAGI3, FNBP1, ZFP1, WASF1, TUT4, TET1, ELF2, KLHL15, DPY19L4, GPBP1L1, ZNF17, ZNF322, GPCPD1, PPP2R5A, RNF19A, HIPK1, KIAA0232, FPGT-TNNI3K, CAST, ZNF623,
TASOR, SUDS3, PRRX1, LANCL1, SPAST, SMARCA2, CCDC121, PCMTD2, UBE4A, ARHGAP21, UFL1, SIX1, ZNF146, USP24, EPC2, IREB2, FAT4, ANKRD18EP, CCNI, TM9SF2, KLHDC10, LCA5, MN1, CCNT2, SLC35A5,
ZNF75D, TM9SF3, ZSCAN23, ZNF658, N4BP1, SIRT1, ELK4, PLEKHA8, PTPRG, RPS6KA3, LRRC1, CUL4A, PLCL1, CCDC88A, UBP1, RPRD2, SIAH1, SIX4, FAM120A, SUN1, TMX3, SENP6, HLTF, NR2C1, ZC2HC1A
